regulation of natural killer cell mediated cytotoxicity
Mus musculus, Gene Ontology annotations

Any process that modulates the frequency, rate, or extent of natural killer cell mediated cytotoxicity.

Identifier: GO:0042269
Synonyms: regulation of natural killer cell mediated cell death; regulation of natural killer cell mediated cell killing; regulation of NK cell mediated cell death; regulation of NK cell mediated cell killing
Parent terms: is a regulation of leukocyte mediated cytotoxicity; is a regulation of natural killer cell mediated immunity
Regulates: regulates natural killer cell mediated cytotoxicity
Child terms with annotated genes: regulation of natural killer cell mediated cytotoxicity directed against tumor cell target (11); regulation of natural killer cell degranulation (4); negative regulation of natural killer cell mediated cytotoxicity (31); positive regulation of natural killer cell mediated cytotoxicity (37)
Aspect: biological process
Evidence codes: IBA biological aspect of ancestor; IEA electronic annotation; ISO sequence orthology; ISS sequence or structural similarity

Genes annotated directly (2):
- Lep (leptin): involved in, ISS; IEA; ISO
- Pik3r6 (phosphoinositide-3-kinase regulatory subunit 6): involved in, IBA; IEA; ISO

Genes annotated directly: involved in, IBA (5):
- Klrb1f (killer cell lectin-like receptor subfamily B member 1F)
- Klrb1b (killer cell lectin-like receptor subfamily B member 1B)
- Klrb1 (killer cell lectin-like receptor subfamily B member 1)
- Klrb1c (killer cell lectin-like receptor subfamily B member 1C)
- Klrb1a (killer cell lectin-like receptor subfamily B member 1A)

Genes annotated directly: involved in, IEA (4):
Klrc1 Klrc2 Klrc3 Klre1

Further genes annotated to more specific terms (59):
Havcr2 Ap1g1 Serpinb9c Raet1c Sh2d1a Rasgrp1 Cadm1 Sh2d1b1 Lgals9 Crtam Il12a Cd160 Gimap3 Grb2 Il18rap Serpinb9d Klrk1 Il12b Serpinb9g Arrb2 H2-M3 Gfer Serpinb9 Sh2d1b2 Ulbp1
H60b Ceacam1 Pik3c3 Tigit Serpinb9f Crk Stat5b Lag3 Bid Gimap5 Pvr Lamp1 Il21 Tap1 Serpinb9e Serpinb9h Igf2 Raet1b Clec12b Raet1e Clec2d Cd226 Vav1 Klrd1 Klri2
Inpp5d Nectin4 Nectin2 Stat5a Serpinb9b Tgfb1 Klri1 Slamf6 Tap2
